# protein RNA interaction abolished

Organism: Caenorhabditis elegans
Source: WormBase phenotype annotations

Animals lack a specific protein-RNA interaction observed in control animals.

Genes whose perturbation gives this phenotype (1):
- sid-1 (Systemic RNA interference defective protein 1): (allele) WBPaper00028800

Identifier: WBPhenotype:0001373
Parent terms: is a protein RNA interaction variant
